Nucleotide Excision Repair
Homo sapiens, miEAA, miRPathDB Reactome mature

microRNAs (10):
hsa-let-7e-3p, hsa-miR-1296-3p, hsa-miR-149-5p, hsa-miR-193b-3p, hsa-miR-4295, hsa-miR-454-3p, hsa-miR-544b, hsa-miR-615-3p, hsa-miR-653-5p, hsa-miR-668-5p
